# primary ovarian insufficiency 3

Organism: Rattus norvegicus
Source: Alliance of Genome Resources disease annotations
Evidence codes: IEA electronic annotation

A primary ovarian insufficiency characterized by the cessation of ovarian function before the age of 40 years, with amenorrhea, hypoestrogenism, and elevated serum gonadotropin concentrations that has material basis in heterozygous mutation in the FOXL2 gene on chromosome 3q22.

Associated genes (1):
- Foxl2 (forkhead box L2): implicated via orthology, IEA based on FOXL2 (Hsa)

Identifier: DOID:0080860
Synonyms: POF3; premature ovarian failure 3
Parent terms: is a autosomal dominant disease; is a primary ovarian insufficiency
